Organism: Macaca mulatta
Source: Gene Ontology annotations
Aspect: biological process
Evidence codes: IBA biological aspect of ancestor; IEA electronic annotation

Genes annotated directly (6):
- PGF (placental growth factor): involved in, IBA
- SWAP70 (switching B cell complex subunit SWAP70): involved in, IEA
- VEGFA (vascular endothelial growth factor A): involved in, IBA
- VEGFB (vascular endothelial growth factor B): involved in, IBA
- VEGFC (vascular endothelial growth factor C): involved in, IBA; IEA
- VEGFD (vascular endothelial growth factor D): involved in, IBA; IEA

GO term: positive regulation of mast cell chemotaxis
Any process that increases the rate, frequency or extent of mast cell chemotaxis. Mast cell chemotaxis is the movement of a mast cell in response to an external stimulus.
Identifier: GO:0060754
Parent terms: is a positive regulation of leukocyte chemotaxis; is a regulation of mast cell chemotaxis
Regulates: positively regulates mast cell chemotaxis
